Organism: Homo sapiens
Source: Harmonizome dataset Pathway Commons Protein-Protein Interactions
Set type: interacting protein
Association: protein-protein associations from low-throughput or high-throughput protein-protein interaction data
Measurement: association by data aggregation

Genes (595):
NOP56, YME1L1, CLEC4M, TBC1D4, SLC7A6, SUCLG2, CHCHD2, TARDBP, TFB1M, PEX5, SEMA5B, EEF1A2, PSMD1, MRPL43, KHDRBS1, GADD45GIP1, FASTKD1, HK1, MALSU1, PUS1, MOV10, GNL3, HSPA9, OXA1L, NDUFA10,
GSN, USP22, LMNA, NPM1, NGEF, TARS2, SHMT2, MRPS23, LETM1, HP1BP3, PABPC1L, TAF15, SLC25A10, LRPPRC, MMAB, ATAD3B, SUCLA2, ARMC10, MRPS15, MTRES1, MED23, SMN2, MRPL2, EDC4, LAMTOR1,
PRDX3, DDX41, CTNNB1, FASTKD2, DDX50, ACOT9, LRRC1, MRPS28, RUVBL2, MCAT, PHB1, RBM47, MRPL4, PDIA5, PSME3IP1, DNTTIP1, NCBP1, NDUFS3, SDHA, MRPS5, ATP5MF, CCAR1, RBM10, MCCC2, NOLC1,
TK1, FTSJ3, ISCA1, RBM14, UBR5, SLC25A12, IMMT, ATP5F1A, PHB2, MRPL12, MME, ERAL1, RPL36, MRPS17, DDX39A, MRPS27, MED13, IGF2BP2, PABPC3, NGRN, RPL7A, CDC16, RPL7, PTN, FMR1,
HNRNPL, SRP14, GRPEL1, PCNA, MBL2, PTCD1, PDK3, FAHD1, MRM3, RPS3, MED4, DAP3, RACK1, SLC25A13, ITFG1, CHM, HADHB, MRM1, NUP205, PI4KA, EIF4H, CNN3, PCCB, SND1, FECH,
ALDH3A2, RAP2B, NCOA3, WDR62, TCF3, RPS10, FLOT2, ACTN1, PPP2R2C, RPL32, RALY, MICU1, PARK7, NBPF8, GYS1, SARS2, PRKRA, AASDHPPT, VDAC1, HADHA, CUL3, MRPL54, SYNJ2BP, SLC16A1, MCU,
HCFC1, FLG, ECI1, RRBP1, THOC6, ESR2, SDF4, ACTN3, MRPL47, UQCRFS1, MRPS34, RPS8, DHX30, MRPS31, RPL23A, MRPS9, SLC25A6, IRAG1, PARP1, GPN3, PRPH, ANKFY1, GTPBP10, ACADVL, NUP188,
RPS24, ZNF282, RNH1, SLC5A3, MRPS6, LAS1L, ZNF235, GOLGA3, PNPT1, RPUSD3, MTPAP, HTATSF1, MRPL14, MRPL45, ALKBH2, ATP5PD, RPS6, RPS26, FLNC, SLC25A4, SRSF5, AP2A1, AKAP9, MRPL49, RUVBL1,
MMUT, GPATCH4, EPB41L5, MRPL37, MTG1, MRPL38, BICD1, AARS2, MRPS21, LONP1, UQCRC1, FAM120A, GSPT1, MRRF, C1QBP, MEPCE, IGF2BP1, NAT10, MYO1C, RPS25, RBM43, DBT, YARS2, PREPL, NDUFV1,
MRPL55, PABPC5, MED1, DDX17, LYAR, CSNK2B, SLX1B, MED24, ILF2, HNRNPDL, MRPL58, VDAC2, HEATR4, SLX4, HNRNPCL1, UTRN, MRPS35, CHEK1, NDUFS8, MRPL15, OPA1, PIK3R4, MRPL40, CSNK2A1, ALDH1L2,
SETDB1, MYBBP1A, PPP2R2D, CPT2, ILF3, ATG7, ESR1, PRDX4, RCC1L, TM9SF1, SUCLG1, GTPBP4, HNRNPR, SYNGAP1, MTHFD1, PBRM1, FARS2, NDUFS2, MRPS22, CPT1A, DLGAP4, MRPL22, MRPS30, SFXN1, SLC25A5,
TFAM, NSUN4, ARRB2, MTDH, CDC5L, RPL17, ATP12A, NDUFS1, TRUB2, LARP7, PARS2, HNRNPA0, RPS11, PRORP, LAD1, MRPL39, SHC1, STOML2, MRPL11, MYL6, HOXC9, SSR1, GNB3, KRT10, NUP93,
CGN, AIFM1, ATAD3A, NNT, ABCB7, XRCC5, ATP5PB, DDX5, FOLH1, VDAC3, SART1, ACTB, MRPL50, KARS1, RIBC2, ZMPSTE24, ME2, GFAP, WDR18, MRPL32, DDX24, FLNB, DNAJC9, LRRC59, SCRIB,
PRDX5, RPLP0, DMWD, MRPS18A, SACK1F, H2AC13, MED14, GLUD1, RBFA, RPS27L, ATG2A, MRPL28, MRPL24, GFM2, GIGYF1, EPB41L3, RPF2, RTCB, IRAK2, FLAD1, TMT1A, OAT, MED27, MPV17, HNRNPU,
AKAP11, RMDN3, MRPL1, MRPL3, FAM234A, TTLL12, MRPS26, MRPL41, LARP1, GPHN, SUPV3L1, HSD17B10, TMLHE, NHERF1, SCN1A, HR, AP2M1, MRPS2, GNPAT, MRPL16, MRPL20, RPL13AP3, GTF3C5, MRPL17, NFKBIL1,
CLASP2, TUFM, MOGS, SPCS2, ATP6V0A1, NME4, ANAPC5, ALDH18A1, MRPS25, PABPC1, SLC25A18, TUBB8, CPSF6, IMPDH2, THNSL1, SLIRP, GLDC, POTEH, PMPCA, PRPF31, HSPD1, HDHD5, RBM25, DNAJB12, ATP5MG,
RALYL, MED17, MYO3B, H1-2, SDE2, PELP1, FBL, MRPS7, RPS13, MRPL13, FARSB, RPS23, RPS29, CDK5RAP3, NRDC, MRPS24, CWC27, PIN1, SRSF11, ARPC2, TIMM21, MRPS10, NIPSNAP1, NONO, VIM,
HSPA6, FIP1L1, AGK, PLPP2, MRPS18B, RPL18A, ETFA, CHCHD2P9, AHCYL2, MRPL48, TEFM, COX4I1, MTA2, NOA1, ASB2, HSPA8, RNF138, MRPL9, RBM39, PKP3, ALDH2, SYNCRIP, MRPL23, COQ8A, MRPS16,
RPUSD4, COPB2, DNAJA3, GNL2, SERPINH1, CWC15, RARS2, YBX1, AFG3L2, APLF, TOP1, RAD54L2, CLCF1, HCFC2, MRPS11, PTCD3, PDCD2L, C11orf58, UBC, SIPA1L2, SPRR1B, ACAD9, INPP5D, UBE2O, CEP70,
BRD8, RPS16, SERBP1, ERLIN2, NUCKS1, RRP12, DDX28, UBAC2, TNPO1, PPM1G, COPG2, POLDIP2, MRPL46, SMTN, MRPS14, GOLGA4, VARS2, MRPL53, ANKRD17, ALDH1B1, MRPL19, GTF3C1, RANGAP1, KATNAL2, POLR2G,
HSPB1, TRAP1, SSR4, SRSF2, TSFM, TMEM177, FAAH, SIN3A, PLS3, KBTBD3, PES1, CTTN, PGAM5, HOXB9, GTF3C4, PYCR2, UQCRC2, MTIF2, ACTR3, GRSF1, HARS2, SMARCA5, TWNK, CLPX, NDUFA9,
NDUFA13, SLC25A11, MYH9, RPS4Y1, ACAD11, ARL1, GFM1, MRPL42, MRPL18, AASS, PUSL1, PRRC2C, RPS18, EEF1A1, DDX3X, SF3B3, MRPL27, ECH1, TRIM24, TEX10, UBA5, ATP5F1B, MRPL51, SLC25A3, SF3A1,
RPL30, NDUFB4, CNN1, RBMXL2, MRPL10, SMC1A, ATP5F1C, HNF4A, PMPCB, SMARCC2, TRMT10C, NRIP1, SSBP1, RPS4X, TFB2M, TSR1, POLRMT, MED16, DEPDC7, NDUFAF3, PROSER2, PRKDC, SLC25A1, HSPA1B, APC2,
MRPL21, METTL17, KRI1, RPL36AL, RPS9, MIDEAS, MYLK2, TCOF1, RPS7, DGKE, CCDC106, HNRNPC, MED12, RPL29, FTO, DLD, TOGARAM1, RPL3L, RPL23, CHCHD1

Set: MRPL44
mitochondrial ribosomal protein L44. Mammalian mitochondrial ribosomal proteins are encoded by nuclear genes and help in protein synthesis within the mitochondrion. Mitochondrial ribosomes (mitoribosomes) consist of a small 28S subunit and a large 39S subunit. They have an estimated 75% protein to rRNA composition compared to prokaryotic ribosomes, where this ratio is reversed. Another difference between mammalian mitoribosomes and prokaryotic ribosomes is that the latter contain a 5S rRNA. Among different species, the proteins comprising the mitoribosome differ greatly in sequence, and sometimes in biochemical properties, which prevents easy recognition by sequence homology. This gene encodes a 39S subunit protein. [provided by RefSeq, Jul 2008] (NCBI Entrez Gene Database, 65080)
Link: http://www.ncbi.nlm.nih.gov/gene/65080
